# protein serine/threonine kinase activator activity

Organism: Xenopus tropicalis
Source: Gene Ontology annotations
Aspect: molecular function
Evidence codes: IBA biological aspect of ancestor; IEA electronic annotation

Binds to and increases the activity of a protein serine/threonine kinase.

Genes annotated directly (2):
- strada (STE20-related kinase adaptor alpha): enables, IEA; IBA
- stradb (STE20-related kinase adaptor beta): enables, IEA; IBA

Genes annotated directly: enables, IBA (17):
rhebl1, parp16, parp8, tpx2, dele1, samd15, rheb, fam20a.2, dbf4b, igf3, cab39, etaa1, igf2, cab39l, dbf4, fam20a, parp6

Further genes annotated to more specific terms (10):
- ccnk (cyclin K)
- ccnt1 (cyclin T1)
- ccnt2 (cyclin T2)
- ccny (cyclin Y)
- ccnyl1 (cyclin Y like 1)
- cdk5r1 (cyclin-dependent kinase 5, regulatory subunit 1 (p35))
- cdk5r2 (cyclin-dependent kinase 5, regulatory subunit 2 (p39))
- cks1b (CDC28 protein kinase regulatory subunit 1B)
- LOC100498128 (cyclin-dependent kinase 5 activator 1)
- mnat1 (MNAT1, CDK activating kinase assembly factor)

Identifier: GO:0043539
Synonyms: protein ser/thr kinase activator activity
Parent terms: is a protein kinase activator activity
Child terms with annotated genes: cyclin-dependent protein serine/threonine kinase activator activity (10)
